nuclear pore localization
Homo sapiens, Gene Ontology annotations

Any process in which nuclear pores are transported to, or maintained in, a specific location.

Identifier: GO:0051664
Synonyms: establishment and maintenance of nuclear pore localization; nuclear pore localisation
Parent terms: is a nucleus organization; is a protein-containing complex localization; is a localization within membrane
Aspect: biological process
Evidence codes: IBA biological aspect of ancestor; IDA direct assay; IMP mutant phenotype

Genes annotated directly (5):
- FXR1 (FMR1 autosomal homolog 1): involved in, IDA PMID:32706158
- LMNA (lamin A/C): involved in, IBA
- LMNB1 (lamin B1): involved in, IBA
- LMNB2 (lamin B2): involved in, IBA
- NDC1 (NDC1 transmembrane nucleoporin): involved in, IMP PMID:16600873
